Curated Gene Ontology annotations of one organism
Evidence codes: ISS sequence or structural similarity

NADH dehydrogenase (ubiquinone) activity (molecular function, GO:0008137)
- MT-ND4L (NADH-ubiquinone oxidoreductase chain 4L): enables, ISS

copper ion binding (molecular function, GO:0005507)
- PRNP (Major prion protein): enables, ISS

receptor antagonist activity (molecular function, GO:0048019)
- ASIP (Agouti-signaling protein): enables, ISS

type 1 melanocortin receptor binding (molecular function, GO:0070996)
- ASIP: enables, ISS

melanin biosynthetic process (biological process, GO:0042438)
- ASIP: involved in, ISS

negative regulation of adenylate cyclase-activating G protein-coupled receptor signaling pathway (biological process, GO:0106072)
- ASIP: involved in, ISS

Golgi apparatus (cellular component, GO:0005794)
- PRNP: located in, ISS

extracellular region (cellular component, GO:0005576)
- ASIP: located in, ISS

membrane raft (cellular component, GO:0045121)
- PRNP: colocalizes with, ISS

mitochondrial inner membrane (cellular component, GO:0005743)
- MT-ND4L: located in, ISS

plasma membrane (cellular component, GO:0005886)
- PRNP: located in, ISS
- MC1R (Melanocyte-stimulating hormone receptor): located in, ISS

respiratory chain complex I (cellular component, GO:0045271)
- MT-ND4L: part of, ISS

Organism: Macaca sylvanus
